Organism: Xenopus tropicalis
Source: Gene Ontology annotations
Aspect: biological process
Evidence codes: IBA biological aspect of ancestor

Genes annotated directly (2):
- spata18a (spermatogenesis associated 18a): involved in, IBA
- spata18b (spermatogenesis associated 18b): involved in, IBA

GO term: mitophagy by internal vacuole formation
The process in which cells degrade mitochondria by inducing a vacuole-like structure which directly engulfs and degrades the unhealthy mitochondria by accumulating lysosomes.
Identifier: GO:0035695
Parent terms: is a autophagy of mitochondrion
